# genetic infertility

Organism: Homo sapiens
Source: GenCC gene-disease validity submissions

Genes (1):
- SPATA22 (spermatogenesis associated 22): moderate (autosomal recessive, PanelApp Australia) PMID:35285020

Identifier: MONDO:0017143
